Organism: Homo sapiens
Source: Harmonizome
Protein domains predicted for gene products based on sequence similarity to known domain signatures

## MULE transposase domain
Genes: ZSWIM3

## DBINO domain
Genes: INO80, SMARCA1, SMARCA5

## Growth factor receptor-bound protein 2
Genes: GRB2

## Alpha helical coiled-coil rod
Genes: CCHCR1

## D-amino acid oxidase activator
Genes: DAOA

## Ysc84 actin-binding domain
Genes: SH3YL1

## Transcription factor E2F6
Genes: E2F6

## 5-Hydroxytryptamine 4 receptor
Genes: HTR4

## RasGAP-activating-like protein 1
Genes: RASAL1

## Inhibin, alpha subunit subgroup
Genes: INHA

## tRNA-splicing ligase, RtcB
Genes: RTCB

## Protein kinase C, alpha/beta/gamma types
Genes: PRKCA, PRKCB, PRKCG

## Interferon-induced protein 44 family
Genes: IFI44, IFI44L

## NF-kappa-B essential modulator NEMO, N-terminal
Genes: IKBKG, OPTN

## Proteasome assembly chaperone 2, eukaryotic
Genes: PSMG2

## Glutamine synthetase, beta-Grasp
Genes: GLUL, LGSN

## Retro-transposon transporting, conserved site
Genes: NUP153

## Poly A polymerase, head domain
Genes: TRNT1

## Vesicle transport protein, SFT2-like
Genes: SFT2D1, SFT2D2, SFT2D3

## Cobalamin-dependent methionine synthase
Genes: MTR

## Ribonucleotide reductase large subunit, C-terminal
Genes: RRM1

## Dopamine receptor family
Genes: DRD1, DRD2, DRD3, DRD4, DRD5

## Nuclear cap-binding protein subunit 1
Genes: NCBP1

## Purple acid phosphatase-like, N-terminal
Genes: ACP7

## Meiotic recombination protein REC114-like
Genes: REC114

## DNA-directed RNA polymerase Rpb11, 13-16kDa subunit, conserved site
Genes: POLR1D, POLR2J, POLR2J2

## PDCD5-related protein
Genes: PDCD5

## RNA-binding S4 domain
Genes: IMP3, RPS4X, RPS4Y1, RPS4Y2, RPS9, YARS2

## Coiled-coil domain-containing protein 84
Genes: CENATAC

## tRNA methyltransferase, Trm1
Genes: TRMT1, TRMT1L


Collection: InterPro Predicted Protein Domain Annotations
